Organism: Mus musculus
Source: PanglaoDB
Organ: Connective tissue
Germ layer: Mesoderm

Canonical markers (127):
Itih5 Mgp Lamb1 Fgf2 P4htm Vtn Vegfa Thy1 Cthrc1 Klf2 Fli1 Col15a1 Adamts5 Igfbp6 Ms4a4d Col8a1 Fosl2 Col5a2 Gsn Inmt Mmp14 Lamc1 Col12a1 Aspn Angptl2
Efemp1 Sparc Cd40 Cebpb Medag Ripk3 Zeb2 Ccn4 Eln Fbn1 Ddr2 Foxf1 Prkcd Pdgfrb Runx1 Gstm5 Vim Nr4a2 Egr1 Tbx20 Hif1a Nr4a1 Gjb2 Fstl1 Fmo2
Klf6 Ccn2 Prg4 Tcf4 Col6a3 Pi16 En1 Col6a2 Grem1 Nt5e Klf4 Cd44 Tcf21 Ptx3 Igf1 Scara5 Dpt Igfbp3 Ptch1 Tnxb Cdh11 Nnmt Meox1 Frzb Mmp3
Snhg18 Pcsk6 Hhip Spon2 Ccl19 Fosb Prrx1 Mmp23 Fkbp10 Cela1 Col1a2 Postn Ngf Nfat5 Fn1 Ccl11 P4ha1 Mmp2 Pdgfra Col5a1 Klf9 Mdk Stat3 Pkd2 Fabp4
Col3a1 Nox4 Cd55 Ctsk Col14a1 Dcn Wif1 Serpinh1 Nfkb1 Ccr2 Has1 S100a4 Cd248 Lox Cyp1b1 Nfatc1 Twist2 Dkk3 Pbx1 Entpd2 Ercc1 Col1a1 Cxcl14 Lum Fbln2
Dpep1 Ckap4

Other markers (50):
- Ear2 (eosinophil-associated, ribonuclease A family, member 2)
- Lrrk1 (leucine-rich repeat kinase 1)
- Col13a1 (collagen, type XIII, alpha 1)
- Adam33 (a disintegrin and metallopeptidase domain 33)
- Ccn3 (cellular communication network factor 3)
- Ucp2 (uncoupling protein 2 (mitochondrial, proton carrier))
- Mfap5 (microfibrillar associated protein 5)
- Pip4k2a (phosphatidylinositol-5-phosphate 4-kinase, type II, alpha)
- Ly6i (lymphocyte antigen 6 family member I)
- Il1r1 (interleukin 1 receptor, type I)
- Arap1 (ArfGAP with RhoGAP domain, ankyrin repeat and PH domain 1)
- Ms4a4c (membrane-spanning 4-domains, subfamily A, member 4C)
- Oaf (out at first homolog)
- Fgr (FGR proto-oncogene, Src family tyrosine kinase)
- Col7a1 (collagen, type VII, alpha 1)
- Fap (fibroblast activation protein)
- Ackr3 (atypical chemokine receptor 3)
- Col4a4 (collagen, type IV, alpha 4)
- Cd209a (CD209a antigen)
- Il34 (interleukin 34)
- Slc6a13 (solute carrier family 6 (neurotransmitter transporter, GABA), member 13)
- Treml4 (triggering receptor expressed on myeloid cells-like 4)
- Dkk1 (dickkopf WNT signaling pathway inhibitor 1)
- Edn3 (endothelin 3)
- Copz2 (coatomer protein complex, subunit zeta 2)
- Abi3 (ABI family member 3)
- Penk (preproenkephalin)
- Itgal (integrin alpha L)
- Palld (palladin, cytoskeletal associated protein)
- Serpinb10 (serine (or cysteine) peptidase inhibitor, clade B (ovalbumin), member 10)
- Pamr1 (peptidase domain containing associated with muscle regeneration 1)
- Clec3b (C-type lectin domain family 3, member b)
- Col4a3 (collagen, type IV, alpha 3)
- Rarres2 (retinoic acid receptor responder (tazarotene induced) 2)
- Eno3 (enolase 3, beta muscle)
- Fkbp7 (FK506 binding protein 7)
- Tbx18 (T-box18)
- Lama2 (laminin, alpha 2)
- Hck (Hck proto-oncogene, Src family tyrosine kinase)
- Adamts10 (ADAM metallopeptidase with thrombospondin type 1 motif 10)
- Cd300e (CD300E molecule)
- Fbln7 (fibulin 7)
- Il6 (interleukin 6)
- Fibin (fin bud initiation factor homolog (zebrafish))
- Cxcl3 (C-X-C motif chemokine ligand 3)
- Thbs2 (thrombospondin 2)
- Adgre4 (adhesion G protein-coupled receptor E4)
- Akr1c18 (aldo-keto reductase family 1, member C18)
- Hgf (hepatocyte growth factor)
- Tnfrsf1b (tumor necrosis factor receptor superfamily, member 1b)

Cell type: Fibroblasts
